threonine deaminase activity
Aspergillus nidulans FGSC A4, Gene Ontology annotations

Catalysis of the reaction: L-threonine = 2-oxobutanoate + NH4.

Identifier: GO:0004794
Synonyms: L-threonine ammonia-lyase (2-oxobutanoate-forming); L-threonine ammonia-lyase activity; L-threonine deaminase activity; L-threonine dehydratase activity; threonine dehydrase activity
Parent terms: is a ammonia-lyase activity
Aspect: molecular function
Evidence codes: IBA biological aspect of ancestor; IEA electronic annotation

Genes annotated directly (3):
- ANIA_03830 (threonine ammonia-lyase ileA): enables, IBA; IEA
- ANIA_03866 (putative L-serine dehydratase): enables, IBA; IEA
- ANIA_04217 (putative L-serine dehydratase): enables, IBA; IEA
